Organism: Homo sapiens
Source: Harmonizome dataset DisGeNET Gene-Disease Associations
Set type: disease
Association: gene-disease associations curated from genetic association studies
Measurement: genetic association by data aggregation from genome-wide association and other genetic association studies

Genes (48):
AGER AKT1 AKT2 ANXA1 ATP1B2 BDNF BMP4 CDK5 COL4A1 CTNNB1 DCX DEPDC5 EIF4G1 FANCD2 GSK3B HMGB1 ICAM1 MTOR NEUROG2 NGF NPRL2 NPRL3 NR1H2 NTF3 NUP133
PANX1 PIK3CA PIK3CB PIK3CD PIK3CG PIK3R2 PTK2B RASA1 RELN RGS6 RHEB SLC12A3 SLC12A5 SMUG1 SV2A TESC TLR4 TRPC1 TRPC4 TRPC5 TSC1 TSC2 WDR59

Gene list: Focal Cortical Dysplasia
Link: https://www.disgenet.org/browser/0/1/0/C1846385
